# CAP1

Organism: Homo sapiens
Source: Harmonizome dataset Pathway Commons Protein-Protein Interactions
Set type: interacting protein
Association: protein-protein associations from low-throughput or high-throughput protein-protein interaction data
Measurement: association by data aggregation

CAP, adenylate cyclase-associated protein 1 (yeast). The protein encoded by this gene is related to the S. cerevisiae CAP protein, which is involved in the cyclic AMP pathway. The human protein is able to interact with other molecules of the same protein, as well as with CAP2 and actin. Alternatively spliced transcript variants have been identified. [provided by RefSeq, Jul 2008] (NCBI Entrez Gene Database, 10487)

Genes (793):
GANAB ACTN2 CHI3L1 ERP29 ILKAP DES XRCC6 NUP155 PPP1CB NRDC RPL8 DNAJB1 PA2G4 CACYBP COPG1 BASP1 IKBIP PSMC6 PRKACB EIF3B PCBP1 MCM3 DHX9 RPL7 CCT6A
IGF2BP3 MACF1 IKBKB CAPN2 PI4KA GRPEL1 SUB1 HAT1 ZWILCH ANP32B HNRNPF STXBP3 CSDE1 MARCKS FLNB EFTUD2 CSE1L QARS CCT4 SIRT7 GAPDH SCFD2 NONO NHP2 SET
MPP1 PSMD12 ALDH1L2 PDIA4 AP2A1 NDUFA2 TARS1 TFRC RPS6KA3 ATAD3C AHSG KTN1 HSPA5 CYRIA PRDX3 YBX1 EIF4A1 NECAP2 TUBB3 M6PR DIAPH1 PFKL CTPS1 MAPK1 CLNS1A
CYFIP1 GNAT3 UBA7 UBA1 DDX39B EIF5 BUB3 OGA FMNL1 GALK1 ALAD FKBP8 EPN1 RALY ATL3 TXNDC5 RBBP4 HDAC1 LSM12 XRCC4 AIMP2 LANCL1 SEC23B LIG4 CYRIB
NIBAN1 PABPC3 KIDINS220 ARPC3 PSMD7 CD44 UBC SEPTIN9 SNAP23 SLC25A1 COLGALT1 IARS1 GFPT2 ATP1A1 RPN1 COMT DNM2 CDC37 HNRNPM CLIC2 NDUFV2 RUVBL2 ATP5PO PICALM ATF2
FDFT1 MYH10 FN1 PPP2CA RPL23A ATP2B2 HSPD1 H2BC11 HTRA2 CAMK2D RAC1 VARS1 HSP90B1 SYNCRIP ACOT8 PPIF HSP90AB4P ERLIN1 PPP2R2A GDI2 RPL13A SCAMP3 YWHAE CTPS2 RCC1
CTNNB1 S100A10 MYO1E IPO8 TUBB8 PGAM5 WDR77 DDB1 PPA2 PPP2CB RPL10A ACTG2 HSPA1B SEC22B CBX3 ARF6 COPB2 EIF2S3 FH PDCD5 ARF4 MDN1 ALYREF YWHAH KLC1
HNRNPDL CALU ILK MRPS23 TECR NSF RPL14 YWHAQ HNRNPH2 NAPG OLA1 FUBP1 AHCY STIP1 SH3BP1 RAB10 DDX18 TPI1 NOP58 SRSF1 RTRAF RPA1 ZW10 SFXN3 BABAM2
LMAN2 SSB RPL35 CCT7 GSTP1 CORO7 MTA2 RPL24 PCNA EEF1G RCC2 ATAD1 KRT18 IDH2 ATG7 HADHB ARF1 CSNK2A1 DHX15 ANXA2 MRPS6 TACSTD2 ATP2A2 PSMD14 MOGS
RNPEP PDCD6IP PSMA2 SCRIB IQGAP1 PSMA6 COPB1 SRP14 EIF3H PSMD6 IDH1 GMPS RPL31 ACTB CCT2 PDIA6 VCP EIF3K H2BC12L ZMPSTE24 TFAM RAP1B DNM3 GART TGM2
LGALS1 XPO4 AP3B1 PSMD1 GAR1 UBE2M CYFIP2 ACTG1 PSMB3 SUPT5H TUBB4B PPIB KRT10 SMAP2 SNRPE ATP6V1H TPM3 NAT10 MRTO4 EEF1B2 EPB41 COPE SFXN1 CS P4HB
HMGB2 MCM6 LRRC59 SF3B1 PELP1 CAT TRIM28 ATP1A4 HK1 ARPC4 TUBAL3 TMPO MCM5 AP2M1 MCM2 IPO4 NCBP1 CORO1C MAP4 KIF5C STAT3 SMARCB1 SFN HSPB1 HMGB1
CYC1 COPG2 CNN2 RPLP2 ADK DARS1 SNRPD3 RTN4 VAPA CSNK2B RAB7A DNM1L PRKAG1 APEH CNOT3 SART3 SIPA1 PGAM1 HSPH1 EIF4H NDUFA5 LPCAT2 SF3A1 KRT8 CPT1A
ARHGAP4 PSMC4 SF1 SIRT1 PRKCD TUFM ACTN3 ARHGEF7 LRRC8C ITGAV TK1 APMAP AFG3L2 TMED10 BMP2K EIF3F RARS1 SLC25A13 GRK3 SHTN1 PRDX6 KANK2 SF3A3 RAB35 HSP90AA2P
GNAO1 DNAJA1 PRMT5 IDI1 CAPZB USP15 CLIC5 LRBA OPLAH TUBB6 ATP5F1C XRCC5 CSTF3 ACADVL SPTBN1 CKAP5 RAB2A PDHA1 IGF2R SCCPDH SERPINH1 MARS1 HEATR3 DDX1 DOCK8
RPS6KA1 TUBB1 CLTB KRT2 SEC61B POLR1C EIF5B KIF5A GNB2 HSP90AA1 TNPO2 YTHDF2 ALDH1B1 NARS1 ATP2A3 ATP2A1 CNOT11 CLGN SNU13 CALM1 CFL1 AIMP1 ACTR3 GNAS ABCD1
ITGB1 ATP6V1B2 BZW2 HBA2 RPS7 SLC7A5 HSP90AB1 SLC25A12 SLC25A24 KPNB1 RPS24 RAE1 CELF2 LARS1 MYOC RHOC IPO5 PAFAH1B2 PDHB HSP90AA4P CCT5 GNA13 KRT7 GTPBP4 CANX
POLD1 KRT31 EXOC5 ELAVL1 ANXA1 RPS6KA2 H1-5 TPM4 SND1 HNRNPR RBM12 CKAP4 YES1 NAPA TRIP13 XPO7 CCT3 PLOD1 ALDH18A1 RAB11B DLD HSPG2 CYCS SSBP1 EMG1
DPYSL2 CAP2 RPLP0 FLNA BAG2 PTK2B FAR1 USP39 TTC9C RAB11A LPCAT1 CPSF6 YWHAB MRPS34 VPS28 ILF3 ITGB2 MYH9 NUP210 ANXA5 RPL6 PPID TIMM9 PSMG2 RSU1
FEN1 HNF4A STXBP2 PTPN1 POLR2C RPS26 DDX47 ESYT2 GNAL RRM1 PSMB2 PUF60 IMPDH2 GNAI2 PSMD13 PDLIM5 ENO1 DCTN2 KCTD12 CTTN MSN ANXA3 VPS26A PRKDC NCKAP1L
HADHA CNOT1 ATAD3A ATP1A3 GSTK1 PRPS2 QKI VDAC3 PHGDH ACTN4 AHNAK MYL6 TTLL12 ELMO2 GLUD1 VPS35 ATP2B4 ABI2 KRT5 PRPF4 DNAJA2 PRMT1 PSMC3 FLOT1 VCL
NAA15 MYO1F SNRPB ATP1A2 DIMT1 SEC24C TAGLN2 SCYL1 RPL4 DHCR24 HSP90AB2P PPIA SLC1A5 ALDOA UBE3C SAR1A HSPA9 TIMM50 FSCN1 LDHA VIM BSG ZYX MYDGF ACLY
RPL27A AP1B1 ARHGEF2 RPL15 RPS25 HNRNPD IMMT MDH2 ITGA5 UQCRC2 H2AC1 EFNB1 KIF5B CUL4A DLST OAT AGPAT5 ATP5F1A TLN1 EEF2 EIF5A SDHA STOM PRDX5 GALE
RTCB HSPE1 LRPPRC COPA GNAI3 RNH1 ATP2B1 APOBEC3C ACACA NDUFS3 MYL4 SLC2A1 LASP1 OGDHL WASHC5 PGK1 STX4 SERPINB8 RPS23 PKM DNAJC9 U2AF1 S100A2 TPP1 SQOR
GLUD2 PLAA CNOT10 PPP2R1A CPNE1 CAND1 KARS1 EEF1D UBE2L3 TNPO1 FASN ST13 NUCLEOLIN ERLIN2 SLC3A2 CLIC1 PSMD2 ITGA2 TRAP1 NCSTN DAB2 UCHL5 KRT1 NACA RPS15
CLTC PHB1 DHCR7 PSMD3 NUP205 HNRNPK SNRPA PFN1 XPO1 ATP4A BARD1 PHB2 ESYT1 SRPRA RPL28 ATP2B3 NCAPG GFPT1 EIF4A2 GARS1 EIF4G3 TUBB SHMT2 MYL12B GNA12
HNRNPH1 SEC63 GSTO1 DYNC1I2 TMX1 RPL5 RPS10 RPS16 NME2P1 DHX30 IPO7 PSMB5 OTULINL GLS SRSF3 PPP1CC ATP5F1B HMGA1 CAPZA1 ALDH2 ATP6V1A ERO1A GLRX3 NEK9 SMCHD1
CORO1B EIF4G1 NDUFS1 H2AZ2 PDCD10 BROX IKBKG BAG6 OGDH SURF4 G6PD PLS3 SRSF9 NPM1 ARL2 CARS1 SUN2 AP2B1 LCP1 PSMG1 FAF2 PTGES3 RPL29 RAP2B C1QBP
TCP1 MRPL13 UQCRC1 PABPC4 PRKCB PLIN3 AFDN AKR1C1 CUL4B PAICS ACOT13 ERGIC3 SNRNP70 SRI EPS15 VDAC1 SEPTIN2 ACTN1 FERMT3 ITGA4 PDIA3 EIF3D DDX6 ECPAS YWHAG
IPO9 DDOST NCK2 VDAC2 RPL12 PRKACA AARS1 PSMB1 CPSF7 XPOT FLOT2 S100A11 CALR RAB5C RPA2 PSMA5 TKT MYL12A PFKP PRR4 PLA2G4A PLS1 ATXN10 CTNND1 MSH2
LDHB CARD9 TUBB4A PPT1 PABPC1 ITGB4 AP2A2 GRK2 TPM1 PRPF19 YWHAZ MCM4 KHSRP ACTBL2 DNM1 ABCF1 CCT8 ARHGEF1 FARSB PPP1CA RPL36 VASP NOMO1 PDAP1 PSME2
FAU FUS PCBP2 TPR RAB2B DYNC1LI2 PSMC5 KPNA2 RAB14 STON2 NDUFA9 MRPS28 RPL21 PSMD11 MAPRE1 UBE2N BCAP31 HARS1

Link: http://www.ncbi.nlm.nih.gov/gene/10487
